Organism: Homo sapiens
Source: miEAA, NPInter mature

microRNAs (9):
hsa-miR-3529-5p, hsa-miR-33a-3p, hsa-miR-758-3p, hsa-miR-33b-3p, hsa-miR-224-5p, hsa-miR-154-3p, hsa-miR-384, hsa-miR-133b, hsa-miR-202-3p

microRNA set: RP11-379K17.12
